Organism: Homo sapiens
Source: miEAA, NPInter mature

microRNAs (1):
- hsa-miR-125b-5p

microRNA set: ZNF592
